# mmu-miR-675-3p

Organism: Mus musculus
Source: RegNetwork

Targets (132):
- Adam22 (a disintegrin and metallopeptidase domain 22)
- Adamts3 (ADAM metallopeptidase with thrombospondin type 1 motif 3)
- Adnp (activity-dependent neuroprotective protein)
- Aifm1 (apoptosis-inducing factor, mitochondrion-associated 1)
- Amotl1 (angiomotin-like 1)
- Ankra2 (ankyrin repeat family A member 2)
- Asb11 (ankyrin repeat and SOCS box-containing 11)
- Atf7ip (activating transcription factor 7 interacting protein)
- Atg4a (autophagy related 4A, cysteine peptidase)
- BC018507
- Bcl11b (B cell leukemia/lymphoma 11B)
- Bloc1s2 (biogenesis of lysosomal organelles complex-1, subunit 2)
- Braf (B-Raf proto-oncogene, serine/threonine kinase)
- Cad (carbamoyl-phosphate synthetase 2, aspartate transcarbamylase, and dihydroorotase)
- Camk2d (calcium/calmodulin-dependent protein kinase II, delta)
- Catsper4 (cation channel, sperm associated 4)
- Cdk13 (cyclin dependent kinase 13)
- Cdk6 (cyclin dependent kinase 6)
- Cend1 (cell cycle exit and neuronal differentiation 1)
- Chmp4b (charged multivesicular body protein 4B)
- Cldn4 (claudin 4)
- Cltc (clathrin heavy chain)
- Cnga4 (cyclic nucleotide gated channel alpha 4)
- Csmd3 (CUB and Sushi multiple domains 3)
- Ddx3x (DEAD box helicase 3, X-linked)
- Dhx9 (DExH-box helicase 9)
- Dnmt3a (DNA methyltransferase 3A)
- Ear6 (eosinophil-associated, ribonuclease A family, member 6)
- Elf1 (E74 like ETS transcription factor 1)
- Ephx3 (epoxide hydrolase 3)
- Etf1 (eukaryotic translation termination factor 1)
- Fam110b (family with sequence similarity 110, member B)
- Fat4 (FAT atypical cadherin 4)
- Fcrla (Fc receptor-like A)
- Fermt2 (fermitin family member 2)
- Flot1 (flotillin 1)
- Fmr1 (fragile X messenger ribonucleoprotein 1)
- Fnbp4 (formin binding protein 4)
- Fndc3b (fibronectin type III domain containing 3B)
- Gabpa (GA repeat binding protein, alpha)
- Gabpb2 (GA repeat binding protein, beta 2)
- Gabrq (gamma-aminobutyric acid type A receptor subunit theta)
- Galnt1 (polypeptide N-acetylgalactosaminyltransferase 1)
- Glcci1 (glucocorticoid induced transcript 1)
- Gm10488 (predicted gene 10488)
- Gm5169 (predicted gene 5169)
- Gm5935 (predicted gene 5935)
- Gng5 (G protein subunit gamma 5)
- Gpr149 (G protein-coupled receptor 149)
- Hmgxb4 (HMG box domain containing 4)
- Hnrnpdl (heterogeneous nuclear ribonucleoprotein D-like)
- Hnrnpk (heterogeneous nuclear ribonucleoprotein K)
- Hoxaas3 (Hoxa cluster antisense RNA 3)
- Hoxc5 (homeobox C5)
- Hspa2 (heat shock protein family A (Hsp70) member 2)
- Insig2 (insulin induced gene 2)
- Irak1 (interleukin-1 receptor-associated kinase 1)
- Kcmf1 (potassium channel modulatory factor 1)
- Kmt5a (lysine methyltransferase 5A)
- Knstrn (kinetochore-localized astrin/SPAG5 binding)
- Lin7c (lin-7 homolog C, crumbs cell polarity complex component)
- Mamstr (MEF2 activating motif and SAP domain containing transcriptional regulator)
- Map3k11 (mitogen-activated protein kinase kinase kinase 11)
- Map4k3 (mitogen-activated protein kinase kinase kinase kinase 3)
- Mapt (microtubule-associated protein tau)
- Mbd5 (methyl-CpG binding domain protein 5)
- Mef2c (myocyte enhancer factor 2C)
- Mrps33 (mitochondrial ribosomal protein S33)
- Msh6 (mutS homolog 6)
- Mtf1 (metal response element binding transcription factor 1)
- Mtus2 (microtubule associated tumor suppressor candidate 2)
- Myef2 (myelin basic protein expression factor 2, repressor)
- Ndp (Norrie disease (pseudoglioma) (human))
- Nono (non-POU-domain-containing, octamer binding protein)
- Nrip1 (nuclear receptor interacting protein 1)
- Orc4 (origin recognition complex, subunit 4)
- Pabir1 (PP2A A alpha (PPP2R1A) and B55A (PPP2R2A) interacting phosphatase regulator 1)
- Papola (poly (A) polymerase alpha)
- Pbx3 (pre B cell leukemia homeobox 3)
- Peli3 (pellino 3)
- Phip (pleckstrin homology domain interacting protein)
- Pitx2 (paired-like homeodomain transcription factor 2)
- Ppp4r3a (protein phosphatase 4 regulatory subunit 3A)
- Pramel26 (PRAME like 26)
- Prb1b (proline-rich protein BstNI subfamily 1B)
- Prrg2 (proline-rich Gla (G-carboxyglutamic acid) polypeptide 2)
- Psg21 (pregnancy-specific beta-1-glycoprotein 21)
- Pygo1 (pygopus 1)
- Rab31 (RAB31, member RAS oncogene family)
- Rala (Ras like proto-oncogene A)
- Rbm12 (RNA binding motif protein 12)
- Rmdn2 (regulator of microtubule dynamics 2)
- Rprd2 (regulation of nuclear pre-mRNA domain containing 2)
- Rsrp1 (arginine/serine rich protein 1)
- Saxo6 (stabilizer of axonemal microtubules 6)
- Sertad4 (SERTA domain containing 4)
- Skap1 (src family associated phosphoprotein 1)
- Slc17a6 (solute carrier family 17 (sodium-dependent inorganic phosphate cotransporter), member 6)
- Slc1a2 (solute carrier family 1 (glial high affinity glutamate transporter), member 2)
- Slco3a1 (solute carrier organic anion transporter family, member 3a1)
- Smc2 (structural maintenance of chromosomes 2)
- Snrnp27 (small nuclear ribonucleoprotein 27 (U4/U6.U5))
- Socs7 (suppressor of cytokine signaling 7)
- Spaca3 (sperm acrosome associated 3)
- Srsf2 (serine and arginine-rich splicing factor 2)
- Stimate (STIM activating enhancer)
- Stip1 (stress-induced phosphoprotein 1)
- Stk39 (serine/threonine kinase 39)
- Stx12 (syntaxin 12)
- Sult1c2 (sulfotransferase family, cytosolic, 1C, member 2)
- Synj1 (synaptojanin 1)
- Synpo2l (synaptopodin 2-like)
- Tbc1d19 (TBC1 domain family, member 19)
- Tbl1xr1 (Tbl1x/y related 1)
- Tmem123 (transmembrane protein 123)
- Tmem19 (transmembrane protein 19)
- Tomm40l (translocase of outer mitochondrial membrane 40-like)
- Tpm1 (tropomyosin 1, alpha)
- Tuba4a (tubulin, alpha 4A)
- Ubap1 (ubiquitin-associated protein 1)
- Ubl3 (ubiquitin-like 3)
- Ulk1 (unc-51 like kinase 1)
- Unc13c (unc-13 homolog C)
- Unc5a (unc-5 netrin receptor A)
- Xpo7 (exportin 7)
- Yaf2 (YY1 associated factor 2)
- Ythdf2 (YTH N6-methyladenosine RNA binding protein 2)
- Zfp185 (zinc finger protein 185)
- Zfp3 (zinc finger protein 3)
- Zfp618 (zinc finger protein 618)
- Zhx1 (zinc fingers and homeoboxes 1)
- Zic2 (zinc finger protein of the cerebellum 2)
